Organism: Homo sapiens
Source: Rat Genome Database disease ontology annotations
Evidence codes: IAGP association of genotype and phenotype

Genes annotated directly (1):
- NRXN1 (neurexin 1): IAGP from ClinVar; IAGP from OMIM; IAGP from ClinVar PMID:16199547; 22 more

Disease: Pitt-Hopkins-like syndrome 2
A syndromic intellectual disability characterized by developmental delay and intellectual disability with many patients also displaying infantile hypotonia and autistic features that has material basis in compound heterozygous or homozygous mutation in the NRXN1 gene on chromosome 2p16.3.
Identifier: DOID:0111332
Synonyms: NRXN1-RELATED SEVERE NEURODEVELOPMENTAL DISORDER-MOTOR STEREOTYPIES-CHRONIC CONSTIPATION-SLEEP-WAKE CYCLE DISTURBANCE; PTHSL2
Parent terms: is a autosomal recessive disease; is a syndromic intellectual disability; is a Pitt-Hopkins syndrome
